Gene set: TG(18:4(6Z,9Z,12Z,15Z)/20:3n6/o-18:0)
Species: Homo sapiens
Database: Harmonizome dataset HMDB Metabolites of Enzymes
Link: http://www.hmdb.ca/metabolites/HMDB55470
Set type: metabolite
Association: protein-metabolite associations by manual literature curation
Measurement: association by literature curation

Genes (34):
- LIPE (lipase E, hormone sensitive type)
- LIPC (lipase C, hepatic type)
- APOA5 (apolipoprotein A5)
- LPL (lipoprotein lipase)
- PLB1 (phospholipase B1)
- MOGAT3 (monoacylglycerol O-acyltransferase 3)
- CPT1A (carnitine palmitoyltransferase 1A)
- APOA4 (apolipoprotein A4)
- LIPA (lipase A, lysosomal acid type)
- P4HB (prolyl 4-hydroxylase subunit beta)
- PNPLA4 (patatin like domain 4, phospholipase and triacylglycerol lipase)
- PNLIPRP2 (pancreatic lipase related protein 2 (gene/pseudogene))
- CPT1B (carnitine palmitoyltransferase 1B)
- DGAT1 (diacylglycerol O-acyltransferase 1)
- APOA1 (apolipoprotein A1)
- CETP (cholesteryl ester transfer protein)
- LIPG (lipase G, endothelial type)
- APOE (apolipoprotein E)
- PNPLA3 (patatin like domain 3, 1-acylglycerol-3-phosphate O-acyltransferase)
- APOC3 (apolipoprotein C3)
- APOB (apolipoprotein B)
- MOGAT1 (monoacylglycerol O-acyltransferase 1)
- CPT2 (carnitine palmitoyltransferase 2)
- PNLIP (pancreatic lipase)
- CES1 (carboxylesterase 1)
- LIPF (lipase F, gastric type)
- MOGAT2 (monoacylglycerol O-acyltransferase 2)
- MGLL (monoglyceride lipase)
- DGAT2 (diacylglycerol O-acyltransferase 2)
- MTTP (microsomal triglyceride transfer protein)
- CEL (carboxyl ester lipase)
- CD36 (CD36 molecule (CD36 blood group))
- SLC27A1 (solute carrier family 27 member 1)
- PNLIPRP1 (pancreatic lipase related protein 1)
